ppp3r1
Homo sapiens, Harmonizome dataset GeneRIF Biological Term Annotations

protein phosphatase 3, regulatory subunit B, alpha.  (NCBI Entrez Gene Database, 5534)

Set type: biological term
Association: gene-biological term associations from literature-supported statements describing functions of genes
Measurement: association by literature curation

Genes (7):
- PPP3R2 (protein phosphatase 3 regulatory subunit B, beta)
- PPP3R1 (protein phosphatase 3 regulatory subunit B, alpha)
- MIR512-1 (microRNA 512-1)
- GATA4 (GATA binding protein 4)
- PPP3CA (protein phosphatase 3 catalytic subunit alpha)
- MAPT (microtubule associated protein tau)
- NFATC4 (nuclear factor of activated T cells 4)
